Organism: Mus musculus
Source: miEAA, NPInter mature

microRNAs (4):
- mmu-miR-185-5p
- mmu-miR-346-5p
- mmu-miR-3473a
- mmu-miR-882

microRNA set: Gm11974
